PEHO syndrome
Rattus norvegicus, Rat Genome Database disease ontology annotations

A brain disease that is characterized by extreme cerebellar atrophy due to almost total granule neuron loss.

Identifier: DOID:0080539
Synonyms: infantile cerebellooptic atrophy; PEHO; progressive encephalopathy with edema, hypsarrhythmia, and optic atrophy
Parent terms: is a West syndrome; is a neurodegenerative disease; is a brain edema; is a optic atrophy
Evidence codes: ISO sequence orthology

Genes annotated directly (3):
- Igf1 (insulin-like growth factor 1): ISO PMID:11701291
- Kif1a (kinesin family member 1A): ISO from ClinVar PMID:25265257
- Znhit3 (zinc finger, HIT-type containing 3): ISO from CTD; ISO from OMIM; ISO from ClinVar PMID:25741868
